# Deadenylation-dependent mRNA decay

Organism: Homo sapiens
Source: miEAA, miRPathDB Reactome mature

microRNAs (7):
hsa-miR-152-3p hsa-miR-92a-3p hsa-miR-148a-3p hsa-miR-19a-3p hsa-miR-744-5p hsa-miR-3146 hsa-miR-423-3p
